Organism: Homo sapiens
Source: miEAA, NPInter mature

microRNAs (14):
hsa-miR-1237-3p, hsa-miR-154-3p, hsa-miR-155-3p, hsa-miR-205-3p, hsa-miR-224-3p, hsa-miR-29a-3p, hsa-miR-30a-3p, hsa-miR-30d-3p, hsa-miR-30e-3p, hsa-miR-4256, hsa-miR-487a-3p, hsa-miR-522-3p, hsa-miR-548l, hsa-miR-607

microRNA set: ATP6V1C1
